Transcription factor: TFAP2C (transcription factor AP-2 gamma)
Species: Homo sapiens
Database: ChEA3 tissue library, muscle
Content: genes co-expressed with the factor in samples of this tissue

Co-expressed genes (300):
CDX2, ZIC3, NR0B1, SEPTIN6, TLE3, HMX1, NR5A1, LEF1, MSX1, CNTNAP2, WNT3, RUNX3, GFRA3, HOXB8, PAX2, LIN28B, DSG2, LBR, SP6, HNRNPA1, FAM163B, SLC27A2, LTB, RP11-43P5.1, SOX21,
PSIP1, DSC2, FERD3L, MSI1, ELAVL3, URAD, SCUBE1, HOXB9, IGDCC3, DNMT3B, GRM3, EDARADD, AGBL5, FMR1, RHOV, RPL4, TBL1X, LMX1B, LIN28A, SALL4, PRR35, HOXA1, LRRC3, SEPTIN3, FOXA3,
TLX1, SLC39A2, CELF4, PLAC1, CELSR3, USP27X, ZIC2, NUDT10, SPIN4, KIF5C, CD80, MCHR1, CNOT6, FBL, ZIC5, GPR35, GATA3, SULT1C4, TNFRSF13C, SLC16A14, TOMM20, TTLL5, RPS3AP46, IP6K2, TIAM1,
NKX3-2, FAM89A, SMARCD1, RPGRIP1, NIFKP4, CTBP2, AURKB, FANCD2, PLPPR5, CTD-2105E13.6, HOXD13, BRD2, PTCH1, LRCH2, MINAR2, SELENOV, GULP1, LAMC3, HOXD11, SOWAHA, NKD1, ATF3, RPS2, EFNA2, BEND4,
CDT1, TDO2, TUBB2B, HOXB6, SRSF4, RHOB, FGF19, FFAR2, KCNK5, BMP3, AC008686.1, DUSP9, HNRNPA3, USP43, RNASEH2B, CYCSP35, FANCG, TRAFD1, KHDRBS1, MYO6, GPR85, PABIR2, UBTFL9, RP11-350G24.2, CDC7,
KCNQ2, CYB5A, HS3ST6, AC091493.1, KIT, RPS4X, HPCA, FTLP12, NHSL3, REN, RP5-862P8.2, EBF4, TBX3, FREM1, HIC2, MTHFD2P1, RPL7A, OR8B5P, MSANTD3-TMEFF1, APCDD1, SCML2, RNF138, TICRR, NDE1, SNRPA,
MPPED1, POU3F1, HOXD10, RBM11, KRT5, ARHGAP19, TBXT, UBTFL11, FANCI, SULT4A1, TRAIP, BAIAP2L1, NUAK2, RPL5, TVP23C-CDRT4, GLA, SH3BP1, ARHGEF39, H3-3B, RP11-428P16.3, PELI1, PTPN13, CR1L, KRTDAP, VHL,
GCM1, FABP5P3, TRIM29, TP53, HMGN1P14, HMGN1, LINGO2, GRHL3, CELF5, NEMP1, RPS3A, WIF1, TFAP2A, NMU, F2RL1, BCL11A, RPS8, TSPAN6, RPS6KA1, CHST5, DUSP15, RAB3D, FGF20, PRSS57, UTF1,
CDK1, SHISAL2B, RHBDL3, WDR86, EVPL, NHLH2, RCC2, LIMD2, HNRNPC, SOCS2, RDM1, FOXF1, RPL18, PRMT2IP, CBX2, KRT1, LYPD3, ATP12A, SINHCAF, KDR, SLC7A3, DLX4, CSNK1E, CDCA7, ROBO2,
FAXC, DDX39B, CHST8, MDC1, RPL36A, EVX2, KRT15, CENPH, NUP50, MTCYBP21, XXBAC-BPG248L24.12, POLDIP3, PRSS16, HAUS5, RAC3, ADRB1, BCORL1, EIF3E, RPS11, HMGB2, EIF2S3, SLC32A1, THOC3, MNX1, KRTAP5-4,
FOXI3, HNRNPH3, BARHL2, BTN2A2, TBX4, ZNF391, FOXB1, UNC119B, PDE9A, EPHA6, EEF1G, SLC35B4, FOXN1, E2F5, PHGDH, KIF26A, EPHX3, TTC39C, TIMELESS, CYP2D7, C18orf54, NUP160, GLB1L2, HMX2, DLL3,
BRWD3, GSTM3P1, HDAC1, DLX5, CKMT1B, PELI2, BIK, MSH6, KRT10, CD19, ZFP36L1, BCDIN3D, HPS3, EXO1, RAD51AP1, SLC13A3, ERO1B, SP9, MTA3, NEMP2, RPL8, BNIP3P9, GSTT4, CDC6, SPDYC
